GO term: glycerolipid metabolic process
Species: Drosophila melanogaster
Database: Gene Ontology annotations
Description: The chemical reactions and pathways involving glycerolipids, any lipid with a glycerol backbone. Diacylglycerol and phosphatidate are key lipid intermediates of glycerolipid biosynthesis.
Identifier: GO:0046486
Synonyms: glycerolipid metabolism
Parent terms: is a lipid metabolic process
Child terms with annotated genes: acylglycerol metabolic process (36); glycerophospholipid metabolic process (129); glycerolipid biosynthetic process (101); glycerolipid catabolic process (14)
Aspect: biological process
Evidence codes: IBA biological aspect of ancestor; IEA electronic annotation

Genes annotated directly (4):
- Dgkepsilon (Diacyl glycerol kinase epsilon): involved in, IBA
- mdy (midway): involved in, IEA
- Mulk (Multi-substrate lipid kinase): involved in, IEA
- CG31140 (uncharacterized protein): involved in, IBA

Further genes annotated to more specific terms (155):
frj, Pi3K92E, Pcyt1, iPLA2-VIA, norpA, PIG-N, CG15743, Plc21C, ry, Ttc7, Vap33, CG7149, PIP5K59B, CG17028, CG14411, Pi4KIIIalpha, Ip6k, CG9389, CG7990, CG17029, CG2818, pdgy, CG6790, PIG-H, PIP4K,
Ire1, schlank, rdgB, bbc, Atg6, CG5608, CG34384, CG6962, CG18135, CG5342, Ipp, IP3K1, puml, CG15111, Pld, Gk2, PIG-Z, fwd, CLS, dob, Gpdh2, sktl, CG32112, CG6051, Dgk,
Gk1, PIG-O, eas, FIG4, PIG-F, bmm, Pi4KIIalpha, Sac1, Uvrag, CG13978, IP3K2, PIG-G, CG9391, ACC, CG1941, CG3632, PIG-K, CG9784, CG33116, Tk, Xbp1, PIG-S, PIG-A, CG9394, Pi3K59F,
Pect, Hyccin, Acsl, sws, Arv1, Pis, CG2201, CG5026, Lsd-1, Pss, CG33120, Lpin, Vps15, PGAP3, Taz, Hydr2, Gpdh3, FASN1, CG11619, PIG-U, Mppe, PIG-M, Atg14, Pcyt2, PIG-Wb,
CG1309, Pepck1, Ocrl, CG33331, Pi3K21B, CG7789, Pi3K68D, PIG-P, PIG-X, CG4907, CG1271, CG6707, sp3, Hsl, PGAP2, Cds, 5PtaseI, CG17027, sl, PIG-V, PIG-B, Pisd, Seipin, Pten, CG17026,
Synj, rdgA, Mtmr6, INPP5E, PIG-Wa, inaE, PGAP5, CG6805, PTPMT1, PIG-Q, mino, CG32547, CG1946, Dgat2, CG15880, Thor, PGS1, CG42271, nes, Agpat2, PIG-L, Agpat1, Dpm1, PIG-C, Pepck2,
CG17646, mtm, CG3942, fab1, Gpdh1
